Organism: Homo sapiens
Source: Gene Ontology annotations
Aspect: molecular function
Further genes annotated only to more specific terms: 607
Evidence codes: EXP inferred from experiment; IBA biological aspect of ancestor; IDA direct assay; IEA electronic annotation; IMP mutant phenotype; IPI physical interaction; ISS sequence or structural similarity

Genes annotated directly (35):
- ADRM1 (ADRM1 26S proteasome ubiquitin receptor): enables, EXP PMID:20471946
- ATP2B1 (ATPase plasma membrane Ca2+ transporting 1): enables, IDA PMID:30190470
- BEX1 (brain expressed X-linked 1): enables, ISS
- BEX2 (brain expressed X-linked 2): enables, ISS
- BEX3 (brain expressed X-linked 3): enables, ISS; IEA
- BEX4 (brain expressed X-linked 4): enables, ISS
- BRCA2 (BRCA2 DNA repair associated): enables, IDA (has input FIGNL1; part of DNA recombinase assembly; part of double-strand break repair via homologous recombination) PMID:37515771
- C1QTNF1 (C1q and TNF related 1): enables, IDA PMID:16195328; IBA
- CDKN1A (cyclin dependent kinase inhibitor 1A): enables, IDA PMID:8876165
- CDKN1B (cyclin dependent kinase inhibitor 1B): enables, IMP PMID:11790096
- CDKN1C (cyclin dependent kinase inhibitor 1C): enables, IMP PMID:11746698
- CHMP3 (charged multivesicular body protein 3): enables, EXP PMID:21827950
- FBXO5 (F-box protein 5): enables, IDA PMID:23708605; IMP PMID:23708605
- FRAT1 (FRAT regulator of Wnt signaling pathway 1): enables, IDA PMID:10481074
- GBP2 (guanylate binding protein 2): enables, IDA (part of defense response to virus; occurs in Golgi membrane; has input FURIN; directly negatively regulates endopeptidase activity) PMID:31091448
- GBP5 (guanylate binding protein 5): enables, IDA (part of defense response to virus; occurs in Golgi membrane; has input FURIN; directly negatively regulates endopeptidase activity) PMID:31091448
- KCNAB1 (potassium voltage-gated channel subfamily A regulatory beta subunit 1): enables, IDA PMID:10585425
- KHDRBS1 (KH RNA binding domain containing, signal transduction associated 1): enables, EXP PMID:36537190
- NOLC1 (nucleolar and coiled-body phosphoprotein 1): enables, EXP PMID:22906532
- PCYT1A (phosphate cytidylyltransferase 1A, choline): enables, IEA
- PPP1R2 (protein phosphatase 1 regulatory inhibitor subunit 2): enables, EXP PMID:18954090; EXP PMID:20826336
- PPP1R8 (protein phosphatase 1 regulatory subunit 8): enables, EXP PMID:22940584
- PSENEN (presenilin enhancer, gamma-secretase subunit): enables, ISS; IEA
- PTEN (phosphatase and tensin homolog): enables, IMP PMID:23744781
- REG1A (regenerating family member 1 alpha): enables, IDA PMID:1397886
- SERPINA12 (serpin family A member 12): enables, IMP PMID:23370777
- SOST (sclerostin): enables, EXP PMID:19208630; EXP PMID:21944579; IPI with LRP6 PMID:21944579
- SPOP (speckle type BTB/POZ protein): enables, EXP PMID:31624231
- SPRY2 (sprouty RTK signaling antagonist 2): enables, IEA
- SWSAP1 (SWIM-type zinc finger 7 associated protein 1): enables, IDA (has input FIGNL1; part of DNA recombinase assembly; part of double-strand break repair via homologous recombination) PMID:30926776
- THRSP (thyroid hormone responsive): enables, IBA; IEA
- TIMP2 (TIMP metallopeptidase inhibitor 2): enables, IMP PMID:8476862
- U2AF2 (U2 small nuclear RNA auxiliary factor 2): enables, EXP PMID:32188783
- USP10 (ubiquitin specific peptidase 10): enables, IDA (part of negative regulation of cytoplasmic stress granule assembly; has input G3BP1; directly negatively regulates molecular condensate scaffold activity) PMID:27022092; IDA (part of negative regulation of cytoplasmic stress granule assembly; has input G3BP1; directly negatively regulates molecular condensate scaffold activity) PMID:32302570
- WWP2 (WW domain containing E3 ubiquitin protein ligase 2): enables, IEA

Genes annotated directly: enables, IBA (4):
- SLC4A1AP (solute carrier family 4 member 1 adaptor protein)
- NLRX1 (NLR family member X1)
- NLRC5 (NLR family CARD domain containing 5)
- NLRC3 (NLR family CARD domain containing 3)

GO term: molecular function inhibitor activity
A molecular function regulator that inhibits or decreases the activity of its target via non-covalent binding that does not result in covalent modification to the target.
Identifier: GO:0140678
Parent terms: is a molecular function regulator activity
Child terms with annotated genes: enzyme inhibitor activity (455); signaling receptor inhibitor activity (50); ATPase inhibitor activity (6); transcription regulator inhibitor activity (48); miRNA inhibitor activity via base-pairing (18); receptor ligand inhibitor activity (13); transporter inhibitor activity (52)
